GTP cyclohydrolase I activity
Candidozyma auris, Gene Ontology annotations

Catalysis of the reaction: GTP + H2O = 7,8-dihydroneopterin 3'-triphosphate + formate + H+.

Identifier: GO:0003934
Parent terms: is a GTP cyclohydrolase activity
Aspect: molecular function
Evidence codes: IEA electronic annotation

Genes annotated directly (1):
- CJI97_004361: enables, IEA
